Organism: Drosophila melanogaster
Source: Alliance of Genome Resources curated wild-type expression
Further genes annotated only to more specific terms: 812

Genes expressed here (1):
- Frmd5 (FERM domain containing): (third instar larval stage, in situ reporter) PMID:36206744

Structure: central brain
Brain excluding the optic lobes.
Identifier: FBbt:00047888
Parent terms: is a multi-tissue structure; part of brain
Child terms with annotated genes: embryonic central brain (268); adult central brain (533); larval central brain (141); great commissure (3)
